Gene set: hsa-miR-4716-5p
Species: Homo sapiens
Database: Harmonizome dataset TargetScan Predicted Nonconserved microRNA Targets
Link: http://www.targetscan.org/cgi-bin/targetscan/vert_70/targetscan.cgi?mirg=hsa-miR-4716-5p
Set type: microRNA
Association: target gene-microRNA associations predicted using nonconserved miRNA seed sequences
Measurement: association by computational motif search

Genes (513):
MTMR1 UTP3 PRG4 MTHFD1L NPY5R LRRC4B CGRRF1 ERLIN2 PDCD6 ALG10 HOXA1 OSBPL3 MAPDA SRSF2 CCRL2 KLRG1 BORCS7 TEX15 RBM46 GCFC2 ALG10B ATOH8 TAFA2 DGKB CENPU
PPDPFL AHCYL2 TPPP AP1S2 TSNAX CREB1 ST8SIA6 NR1D2 ZEB2 CLASP2 TBX18 SGIP1 IGDCC4 ASF1A CCDC85A VWA8 PIGK ADAM22 FLT3 SNX31 LRGUK TDP1 SCML4 DHODH ZNF561-AS1
MDFIC BDH2 ELK3 TM9SF3 BMP2K TBC1D23 CBLIF HLA-DRB4 MSTN COA5 HSD3B2 ST8SIA4 SPANXN5 KCNS3 FNDC9 TFB1M PAPPA2 B2M TERF1 SLC9A4 EXD3 FBXL4 ARHGEF38 UNC80 TRIM7
CCDC126 ZNF197 TERB2 ZNF571 FANCA DOCK7 BCL2L11 PRRC2C NKIRAS1 MAP3K15 FLJ44635 OOSP2 SELENOP ZNF460 PICALM EIF1AY KCNA5 AMACR PRPSAP1 EIF3B PDK2 TMEM87A ZNF318 SLC7A6OS ZNF705A
DHRS7 ZNF568 KCNJ11 FBXO16 APRG1 PRPF40B SHANK2 FDX1 TRAPPC3 THUMPD3 TSPO AASDHPPT IGSF5 WBP4 TLE4 ITIH6 DACH2 RAB15 STAR THEMIS2 AHCTF1 RPL41 KIAA0319L INPP4B TMEM74
PTGER3 ZNF569 HEY1 ZNF705D GTPBP3 CHRM2 SSH2 ADGRE1 MLLT10 KDM4C GNL3L TMLHE IFIT5 DKK2 XDH HGF RBMX ALOX12 KRTAP4-6 PPM1K CEP135 RCN2 DIDO1 PPP1R3A RPS6KC1
TRIM37 SRSF3 WDR33 SYT4 PTGES3 PLEKHH3 SAP18 COBLL1 CD84 NR4A2 PEX5L EDNRB MRC2 C11orf16 PCED1B COL13A1 MYOT C3orf62 TRAM1 AUH EMX2 SMARCC2 ULK2 ZNF714 TSPYL5
ATP10B PCDH7 PRLR FRMD4B IGFBP6 TYW1 SLC26A7 SHPRH TYW1B SNX6 INTS6 SMAD4 NPVF SURF6 LUZP2 ZNF70 SELENOT PABPC3 ATF7IP DYSF ACTR2 TIMM8B CNP ANO1 ITGB3BP
GRM3 CCDC43 CC2D2A NRSN1 ANGPTL5 NAV3 HMGCS1 HCAR1 ADAM12 CAB39 TIMM50 LAPTM4B ZNF737 RAD51B ABT1 PIR ZP4 WDR77 TRIM56 WDR90 DNAJC15 CENPS GCAT MAGEB6 NCAM1
ZNF823 UBLCP1 ZFP14 MAPK6 RINL CPLANE2 FERMT3 DCTN5 TLR5 TXNL4A GINS1 DZIP3 PRPF18 A1CF GCNT1 DCLK3 TESMIN RASD1 MSS51 SCN11A ZNF548 NOCT TBC1D10A TMEM213 MSANTD3
EIF3I SPDYE5 IL6ST ANKRD50 CHST11 TREML4 SPDYE6 COPZ1 CCDC190 CD300E RABGAP1 IL31RA NT5C3B GBP4 SACS PYCR3 SPDYE1 MYH10 TAPT1 NUP58 SCP2 PNPLA4 HSDL1 BMP8B BOD1
DGKE ATP2C1 VPS33A FHL1 ARMC5 PRDX3 PON2 GTF2E1 OGDH LDLR WDR64 PPM1A RNF103-CHMP3 FBXO30 SORCS1 PSMD8 DZANK1 HAS2 LILRA6 NANOS1 TMEM25 RIMS1 HAUS2 KIF3B GGA1
SASH3 MAP3K9 ZNF441 ZIM3 WWP2 FOXK1 SDR42E1 CMPK1 SLCO1C1 TNFRSF10D C9orf78 SLC35E3 GNPDA2 CHMP3 CD44 TTYH2 ZPBP2 RUMY2 CRCP APH1B GPRIN3 RUMY4 NRCAM AKAIN1 MKRN2OS
OPRK1 CABP4 SLAIN2 ACSS3 ADRB2 NAT9 N4BP2L2 CLDN1 PLEKHA5 ANTXR1 DMRT2 XIRP2 FHIP2A MRPL30 CD274 FLRT3 NCAPD2 PIK3AP1 ADAMTS2 SLC25A32 SLC25A31 RIMKLB RNF122 GUCY2C ZNF614
FUT9 ASPH IRX5 LAMP2 OLR1 ZNF480 ZNF234 ZNF136 HIGD1A PDGFA CACNB1 RIOK2 RUMY1 SH3RF3 C12orf76 LYPLA1 KPNA6 QRFPR PSMC2 ARL16 TMPO FAS TECRL BCAT1 ERVV-1
SGTB SP100 SOCS5 PTPRT FNBP1L NET1 DERL1 SOAT1 KDM2B SRGAP3 MTOR METTL21C GAPT TIMM17A SMG8 KDELR2 FMO5 CDHR3 C1orf56 ZNF541 CASP6 SMG1 POLH VPS13A BTN2A1
PLCE1 CD5 NDUFAF7 COA4 TMEM165 DNAJB7 MYCT1 LSM8 CRTAM CLCN3 TNFSF4 CDCP2 YPEL4 DYNLT5 MYO5A NAP1L1 PPP1CA NID1 SLK OGFOD1 SHROOM3 ALDH2 SSX2IP OTUD1 DPY19L3
ANKFY1 FAM76B ZNF226 ZNF268 KCNA1 MYOC MAP4 GOLT1B KCTD9 PRR23C LYRM2 CREG1 SKAP2 NFATC1 MREG TTLL4 C9orf152 PNMA8A SLC35G3 FAAP24 EIF1B PTPRO DPEP3 KLF17 ZNF431
DLC1 PGCKA1 CDIN1 OXTR RGL1 EGLN1 C3orf18 RCOR2 PKD1L2 NF1 C22orf39 NKAIN4 CYP11B1 TAF5L C5 VAMP4 PLSCR2 DSE DDX3Y CEP126 URM1 FAM111B PFDN4 ENTREP2 LPAR6
RBM47 RNF26 SAA2 MAPT STAC HEPH ZNF354C EDAR SH3BGRL RBM18 QSOX2 STEAP1B SH3KBP1 ATL3 IL17A MRO ACTR10 NFKBIZ DNAJC21 C17orf75 DNAJC28 NCBP1 MAP2K4 HIF1AN SH3BP2
FARP1 SLC39A9 LIAT1 ZNF322 SCN3A ASB3 RPL10 SLC10A2 WDSUB1 ANO4 FGFR1OP2 C18ORF21 PDGFC
